# PMC9805873-Supp Data.xlsx-dCas9-SALL1-SDS3 CD46 Indiv-Id SALL1

Organism: Homo sapiens
Source: Enrichr library Rummagene transcription factors
Set type: gene sets mined from supplementary tables of open-access papers
Resource: https://rummagene.com/

Genes (39):
- ANGPT2 (angiopoietin 2)
- APLNR (apelin receptor)
- BMI1 (BMI1 proto-oncogene, polycomb ring finger)
- CCDC180 (coiled-coil domain containing 180)
- CD46 (CD46 molecule)
- CLIC5 (CLIC family member 5)
- COMMD3-BMI1 (COMMD3-BMI1 readthrough)
- CUZD1 (CUB and zona pellucida like domains 1)
- DNAAF8 (dynein axonemal assembly factor 8)
- GBP1 (guanylate binding protein 1)
- GBP2 (guanylate binding protein 2)
- GBP3 (guanylate binding protein 3)
- GDPD3 (glycerophosphodiester phosphodiesterase domain containing 3)
- GJD4 (gap junction protein delta 4)
- GTSF1 (gametocyte specific factor 1)
- H3C13 (H3 clustered histone 13)
- H3C14 (H3 clustered histone 14)
- H3C15 (H3 clustered histone 15)
- HBB (hemoglobin subunit beta)
- HBD (hemoglobin subunit delta)
- IGF2BP3 (insulin like growth factor 2 mRNA binding protein 3)
- IGFBP3 (insulin like growth factor binding protein 3)
- IRF5 (interferon regulatory factor 5)
- KIAA0408 (KIAA0408)
- KRT19 (keratin 19)
- MICOS10-NBL1 (MICOS10-NBL1 readthrough)
- MPZ (myelin protein zero)
- MRO (maestro)
- MYL1 (myosin light chain 1)
- NAPSA (napsin A aspartic peptidase)
- NBL1 (NBL1, DAN family BMP antagonist)
- PIWIL4 (piwi like RNA-mediated gene silencing 4)
- S100A5 (S100 calcium binding protein A5)
- SULT1A1 (sulfotransferase family 1A member 1)
- SULT1A2 (sulfotransferase family 1A member 2)
- SULT1A3 (sulfotransferase family 1A member 3)
- SULT1A4 (sulfotransferase family 1A member 4)
- TACSTD2 (tumor associated calcium signal transducer 2)
- TG (thyroglobulin)

Study: PMC9805873
